Organism: Danio rerio
Source: Gene Ontology annotations
Aspect: cellular component
Evidence codes: IBA biological aspect of ancestor; IEA electronic annotation; ISS sequence or structural similarity

Genes annotated directly (6):
- pop1: part of, IEA
- pop5: part of, IBA
- rmp64: part of, ISS
- rpp25a: part of, IBA
- rpp25b: part of, IBA
- rpp38: part of, IEA

GO term: ribonuclease MRP complex
A ribonucleoprotein complex that contains an RNA molecule of the snoRNA family, and cleaves the rRNA precursor as part of rRNA transcript processing. It also has other roles: In S. cerevisiae it is involved in cell cycle-regulated degradation of daughter cell-specific mRNAs, while in mammalian cells it also enters the mitochondria and processes RNAs to create RNA primers for DNA replication.
Identifier: GO:0000172
Synonyms: ribonuclease mitochondrial RNA processing complex; RNase MRP complex
Parent terms: is a sno(s)RNA-containing ribonucleoprotein complex; is a endoribonuclease complex
